microRNA set: Kl
Species: Mus musculus
Database: miEAA, miRTarBase mature

microRNAs (9):
mmu-miR-1195, mmu-miR-290a-5p, mmu-miR-292a-5p, mmu-miR-3082-5p, mmu-miR-3089-5p, mmu-miR-5119, mmu-miR-665-3p, mmu-miR-706, mmu-miR-804
